Transcription factor: ZEB2 (zinc finger E-box binding homeobox 2)
Species: Homo sapiens
Database: ChEA3 tissue library, adipose
Content: genes co-expressed with the factor in samples of this tissue

Co-expressed genes (300):
CHD9, SHPRH, BLTP1, VPS13C, KMT2C, ATF7IP, LPP, HERC1, ZBTB37, SMG1, UTRN, HIPK3, FRYL, CRYBG3, TIGD1, VPS13D, ADAM32, LYST, MYCBP2, ASH1L, DDHD1, FCRL5, TRAPPC3L, AGO3, RBMS3,
PHC3, CCDC169, ATAD2B, INO80D, ABCA6, SYNE2, FBXO15, ARID1B, BAZ2B, VCPIP1, LHFPL5, SMAD2, BRWD1, ZNF471, DMD, B4GALNT2, ADGB, ERVW-1, AKAP9, WDFY3, PCDH9, NFIB, UBR5, RREB1, CCSER1,
CLASP2, RP11-749H20.3, MDM4, KIF1B, USP34, USF3, AHNAK, MACF1, NFIA, MKLN1, TET2, ZNF292, GCSAML, CFAP69, ELK4, EFCAB13, TEX35, TECRL, RP11-15J10.8, NIPBL, MPV17L, AP000769.1, CENPC, ZBTB10, ATRX,
SPTBN1, POU2F1, APOL6, LNPEP, CEP350, UBN2, AP002962.1, HOOK3, SCAF11, HELZ, RIF1, BDP1, CYP46A1, ZNF429, XRN1, ZNF91, SMG1P3, KIAA0825, KANSL1L, SHOC1, ALMS1, MED13, SYNE3, RP11-536C10.3, RNF213,
LATS1, TULP4, ZNF264, RP11-386I23.1, RP11-453N18.1, DDX3P1, PCM1, RP11-9J18.1, BRAF, SPATA6L, ANKRD12, MKRN5P, CFLAR, RP11-454F8.2, BRD10, SZT2, LOC100421166, DMXL1, FMO5, WNK1, RELL1, PTPRS, TMEM14EP, MAK, ASB4,
SPATA31G1, SNRPGP4, ARHGAP5, PGBD2, NOTCH2NLA, CCDC144BP, SERPINA10, RALGAPA1, RALGAPA2, CAPS2, DENND4C, DICER1, CTD-2554C21.2, JMJD1C, IGFL4, TPH2, MAML2, KDM5A, RP11-646I6.3, TUT4, PHF3, CSPP1, PLEKHA5, ASXL2, DDX6,
NBPF19, ZNF493, NFAT5, ZNF141, TLN2, TAS2R30, SETX, GAB1, HECTD4, NF1, PIK3CG, SERBP1P6, DOCK4, NCOA1, EPPIN, LCLAT1, CHP2, ZNF407, NCOA2, RP11-124L9.2, CPLANE1, BMPR2, ZNF808, SLFN12L, TNRC6B,
N4BP2L2, BIRC6, SOX5, KANSL1, ZNF800, ALPK1, FGD4, POTEC, KAT6A, ZNF780A, ANO2, ZNF708, CCDC171, BRWD3, UBR3, AL354822.1, NBEAL1, ZNF782, MED13L, VPS13A, SCAPER, SIK2, SLC22A25, APC, GPR155,
RABGAP1L, CLOCK, CCDC141, SMG1P1, SMG1P5, FRMD4B, ZNF442, RLIMP1, APLF, PZP, RP11-1264N5.1, RP11-680L20.1, CFL1P1, ZNF480, RP11-288K12.1, CHD6, AC005477.1, SPG11, ATP9A, KMT2A, ACSM2A, ARFGEF1, NCOR1, KALRN, ESR2,
CSMD3, ZNF280D, TAS2R13, PBRM1, ABCA10, USP9X, TNS1, NFX1, CEACAM1, TAS2R18P, ZNF207, RP11-484L7.2, BCL2, AC091492.2, FBXL4, DIAPH2, CCDC30, C6orf163, PPP1R12B, RP3-415N12.1, EXOC6B, ARHGAP15, SLC2A3P2, CARINH, XRCC2,
RPS27P16, CREBRF, IQCF3, ZNF704, ZNF236, RC3H1, MAST4, ARHGEF12, MBD5, ITSN2, FYB2, BMP2KL, EFCAB5, DIP2C-AS1, POU5F2, ANKRD36B, AC006994.1, PATJ, TSPAN19, THSD7A, CCDC7, NRDE2, ZNF621, RP11-157K17.5, TTN,
ZNF562, RPL7L1P9, BPTF, KCNV1, AKR1B15, EBF1, EFCAB6, SGK3, SCART1, SYCP1, MCM9, ELF2, TRIP12, ARID2, AKAP11, EPC1, FGF13, SRMP2, FBXL2, ANKRD36, RP1-76C18.1, GALR1, PRDM5, PCDHB13, HYCC2
